# Venous Thrombosis

Organism: Homo sapiens
Source: Harmonizome dataset CTD Gene-Disease Associations
Set type: disease
Association: gene-disease associations by manual literature curation
Measurement: association by literature curation

Formation of a blood clot (thrombus) inside a vein, causing the obstruction of blood flow. (Human Phenotype Ontology, HP_0004936)

Genes (1049):
F13B, JAK2, PLAU, PLAT, F13A1, SERPINC1, LPA, MTHFR, F2, F7, SERPINA10, PIGM, TFPI, CSF2, F3, F5, F8, PROC, PLG, TNF, CASP3, VEGFA, IL6, FAS, BCL2,
ABCB1, CYP2C9, FOS, CDKN1B, CDKN1A, TP53, PRL, CYP3A4, CCL2, JUN, BAX, MAPK3, MAPK1, IL1B, IFNG, CCND1, AKT1, TGFB1, CAT, ABCG2, VCAM1, CYP2C19, EGR1, BCL2L1, FSHB,
MKI67, SOD2, CYP1A2, IGFBP3, CASP8, NR3C1, TNFSF10, RELA, CRP, LHB, THBS1, DDIT3, CYCS, SPP1, CFLAR, EGFR, CCND3, MYC, MAPK14, IL10, GSTP1, HMOX1, NR1I2, ICAM1, NFKBIA,
NOS2, PROS1, NFKB1, BAD, CYP1A1, MMP9, NRP1, MMP2, CASP7, FASLG, CYP3A5, STAT3, IL1A, IGFBP4, TAGLN, TGFB2, BDNF, CCNB1, ABCC1, RB1, CXCL8, SLC22A2, GSK3B, PTGS2, CTNNB1,
TNC, UNG, LEP, PLA2G4A, C3, SERPINE1, EPO, MMP3, CASP9, PPARG, TNFRSF10B, FGF2, MAPK8, IL2, UGT1A1, MPO, DUSP1, COL1A1, ABCC2, HSPB1, CYP2C8, NUPR1, CXCL10, S100A9, ERBB2,
SOD1, CYP2B6, CALR, FADD, IL18, ABCC3, CYP2D6, TNFRSF11B, CDK2, CLU, FN1, ATF3, ABCB11, HSP90AA1, FOXO1, MCL1, CEBPB, TYMP, BCL2L11, CITED2, ABCC4, ALDH1A1, MYB, CTSH, CDH1,
F2R, SLC2A3, BAK1, SERPINA3, CAPN2, NOS3, CTSL, IL4, CXCL1, CCNE1, SGK1, PARP1, DKK1, MAP2K1, HIF1A, TJP1, TIMP1, PDGFA, CCNA2, HSPA8, LCN2, BIRC5, NR1I3, ID2, MAP2K6,
DCN, PTGES, GADD45A, BNIP3, EDN1, CYP1B1, BCAT1, GJA1, CASP6, FOSL1, IGF1, FHL2, PTK2, CXCL12, SERPINA5, KRT18, ALCAM, XIAP, TGFA, AGT, CDK5, G0S2, SLC29A1, ALOX5AP, RRM2,
CDK4, F10, COL3A1, LDLR, AR, RAB31, DNAJB1, DES, PDIA4, MAOA, BID, HERPUD1, PECAM1, PPP1R2, CCL3, ACKR3, ELF3, SHBG, TOB1, E2F1, EGR2, GUCY1B1, DEPP1, LMCD1, FOSL2,
CTSB, IGFBP5, NR0B2, NEXN, MGMT, EPHX1, ATF4, PTEN, LDHB, APOE, CAV1, CASP2, IGF1R, VIM, PDGFB, HSPA5, CTSD, ALB, RGS2, S100A8, PRKCB, SERPINE2, VLDLR, CP, RHOA,
CASP1, ADIPOQ, PGR, ADCY7, NFATC3, ATP1A1, MDM2, IGFBP2, GSTM1, SCD, NPPB, CCNG1, TYMS, CA12, FSCN1, HDAC1, CKB, PDE4B, NR4A1, KLF4, BHLHE40, EGR3, WNT5A, PCNA, HSPA1A,
CYP19A1, IRS1, CCN1, KRT8, WAS, COMT, MTHFD2, CD40LG, CLDN4, NPY1R, PPP1R15A, ACTA2, EDNRB, TNFRSF1A, CDH2, PCDH7, EGF, EIF4EBP1, CDKN1C, RGS4, GLRX, CD74, PALLD, MBP, RHOB,
INHBA, VWF, PRKACB, CD8A, TP53INP1, TUBB3, CXCR4, CCN2, PFKFB3, BMP4, TPM1, H2AX, TOP2A, HGF, PON1, IL5, SMTN, DHFR, KLF5, BTG2, HMGCS1, TAT, BACH1, SLC22A7, STAT1,
SPARC, GRB10, ABCG1, GAS6, SCARB1, DDIT4, TIMP2, TFRC, HBEGF, PROCR, NINJ1, SFRP2, GSTO1, RGS10, IL15RA, MARCKS, NCF2, NCOA3, AIFM1, TNFSF11, LDHA, CDK1, CCL5, CX3CL1, LTF,
ODC1, MAOB, TIMP3, STMN1, MAPKAPK2, GEM, FST, GPX2, SRPX, PIM1, RARA, CDKN2B, KRT17, ZFP36L1, KCTD12, FASN, CYP2E1, LPL, CHUK, BCL3, RELN, ALAS2, TNNI3, RUNX1, TNFRSF10A,
SLC22A5, CXCL5, DUSP6, TGFB3, FABP1, NFE2L2, MUC1, POR, MAP2K2, ENC1, ASNS, CD52, COL6A3, HSPD1, IER3, PF4, SLC6A4, ANGPTL4, BIRC3, IGF2, BTG1, NCOA1, GAD1, RIPOR2, AIF1L,
TSC22D3, EVI2A, HPCAL1, CDC6, ALDOA, PRKCA, MGP, LAMC2, VCAN, FNBP1, IL1RN, GSTA2, LSS, DNAJB9, WNT4, HSPA1B, BRCA1, FGA, UBE2C, MCM2, CD4, ZEB1, POU5F1, SDC1, AKAP12,
MCM6, VDR, FPR1, EFNB3, MXI1, CLDN7, HSPE1, MAP1LC3B, AREG, FCER1G, CCN3, NQO1, KLF2, IFI30, GATA4, SELL, STAT5B, COL4A2, FKBP5, NEDD9, CST3, IGFBP1, ESR1, SP1, SRGN,
PTGDS, FGFR2, GFI1, XDH, GAL, SPON1, PDPK1, MAP2, SLC19A1, FMOD, PMAIP1, SLCO2A1, INS, NGFR, RAD50, ARC, CD44, GPX1, STC2, PHYH, PDLIM7, IRF9, TRIM22, EDNRA, TUBA1A,
HSD17B2, AKT2, KCNH2, SELP, OXTR, AKR1C3, APP, TMPO, ERBB3, CD55, SQSTM1, FAM20C, SATB1, GSR, OLFML3, E2F2, GREB1, SLIT1, PPP1R1B, TGFBR2, MDK, ESR2, CKS2, COL4A1, SOCS2,
GATA3, LGALS3BP, SAT1, REV3L, EEF1A1, SERPINH1, NR2F1, PENK, RAD51, MMP12, CDC42, CSF1, GSTA1, ITGB1, LUM, SRM, CDC20, LRIG1, PSAT1, CD38, REN, BBC3, WARS1, GRIA2, WIPI1,
ADM, CEBPA, SLC31A2, ITGB3, MCM5, ANXA5, DNAJA1, MAP7, ARHGEF2, DHCR24, PSAP, ASAH1, LCK, CSNK2A1, PTGS1, BIRC2, POSTN, S100P, C1QA, ANXA3, DEK, UCK2, FAM107A, GHR, ITGA2,
TXNIP, TACC1, CSF3, SRC, CYP24A1, FADS2, H1-2, MAP2K3, NUCLEOLIN, MGST1, ENPP2, AP1S1, HNRNPAB, SLC47A1, AFP, MAPK10, MYBL2, SLPI, TXNRD1, GSN, XRCC5, S100A11, FGF9, INSIG1, PLIN2,
SOCS1, GPX3, B4GALT1, FZD5, ATF2, ATF5, IL12B, KCNA5, HSP90B1, CD151, MMP1, ALPL, SYBU, CD36, SERPINI1, SYNJ2, TSPAN8, LMNA, HPGD, CRYAB, SNCA, CISH, CDO1, GDF15, AURKA,
G6PD, KCNK1, PDCD5, TCF3, TRIB2, GFRA2, CYC1, ELOVL2, MOK, RBMS3, NOTCH1, TLR4, XBP1, CCND2, XRCC6, PFN2, IL12A, OLFM1, NFE2L1, LTBP1, TRIB3, RBM17, HLA-G, MMP14, NRG1,
FGFR1, BGLAP, GART, HDAC4, RANBP1, GSTM3, NRIP1, ALAS1, PER1, FOLR1, E2F8, AQP3, TFAP2A, HRAS, IGFBP6, GARS1, TMT1A, FCGR2A, NAP1L5, LIN7B, SLCO4C1, UGT1A6, SREBF1, CFD, MAD2L1,
SFN, BMP7, EIF5, TF, FDFT1, FOXO3, SESN1, FCGR2B, IL1R1, ULK2, TCF4, SPSB1, PPARGC1A, SLC3A2, UCP2, EPCAM, HSPB8, MYL9, EFNA1, GADD45G, CCL7, LOX, CDCA7, HPN, ANK3,
EIF1, CYP2A6, STAR, PRNP, UGCG, RPS6KB1, DNER, AGR2, BCAR3, CFB, BCL6, LMNB1, ASS1, NME1, COL1A2, MAP3K1, SLC1A1, PIK3R1, LGALS3, GLDC, ARL6IP5, EMP3, RBPMS, MAP1A, WWC1,
TH, CCL20, PDGFRB, SPHK1, GPAT3, HNRNPH1, GFAP, CD68, ACIN1, GJB2, ABCC5, LAMC1, SORL1, HPSE, TNFAIP3, DUSP5, GLUL, HOXA1, HDAC2, SPON2, GFRA1, ENPP1, GAS1, LY6E, CYP2C18,
FZD6, CA2, DEPTOR, RAD17, PSMB2, TMSB4X, TUBB2B, CYP17A1, CALM1, INHBE, LIMK2, ANXA2, PPIF, RPS6KA1, ZBTB16, NR6A1, NCOA2, RBP1, GRN, PER2, JAG1, HADH, ARNT, ID3, KDR,
HTR2C, IGFBP7, CYBB, ANKRD1, GAD2, RAC1, MED13L, LMO4, MSH2, SCNN1A, MAP1B, MTUS1, APOB, DNAJB4, PSMA1, ATP1B1, FABP3, SLC7A11, GSTM2, GH1, BUB1B, FBLN1, CRH, GSTT1, TPI1,
GRIK2, SCG2, RBM24, SRI, CALB1, COL5A2, TFDP1, ACTG2, SERPINB2, FGG, CCNG2, CRABP2, NGF, BAG1, MX1, KIF3A, NPTX2, EPHA4, FCGRT, DRAM1, GRB7, CLOCK, FOXC1, SLC2A1, KLF9,
PTCH1, LPAR1, PSMB4, PLTP, CAMK2B, DIABLO, ASIC2, MATN2, PIK3C2A, GNAT1, PDLIM3, RBM14, SLC2A4, ADAM17, TNFSF9, SLC39A8, EPAS1, HLA-F, HNF4A, PLA2G10, TMEM144, BMAL1, STAT6, TEK, IL7R,
CD81, HMGB2, DCBLD2, CCR2, TAF9B, PPP2CA, HSPA4, ADAM19, PITPNC1, MAP3K12, CAP2, COL11A1, RFC3, ARL4C, NR2F2, TJP3, TRIM63, IFNGR1, OCLN, PDGFRA, NR5A2, GABRB3, THY1, SMAD4, GCLC,
FANCC, PARD3, IFI6, SARS1, FRMD4A, MAPK7, TTR, NPPA, LGALS1, NAMPT, SLC10A1, LYN, RPL6, POMC, TFF1, SLK, CSTA, TRAF5, MBNL1, MYOF, CD8B, STX16, YWHAE, BIK, A2M,
GOT1, MAPT, CHEK1, FXYD3, ARHGEF3, TMEM158, MYL1, FNDC3B, MYO6, INSR, ITGB4, IL15, FHL1, ACTB, FMO1, HAND2, DUT, SDC2, EZH2, LPIN1, MYH6, ABLIM1, MAN2B2, REEP6, OAS1,
PRKCI, SYT13, TYRO3, ARID5B, TK1, SLC16A1, FEN1, VCL, CD14, GNAS, DDX21, SLC26A2, FAM107B, RORA, OAT, CXCL2, FABP4, FBXO11, NIFK, CLCN4, ITGA5, TAP1, PPP3CA, ABCB4, SLC31A1,
SOD3, NES, MCM7, PROM1, RPSA, LTBR, CDK5R1, CSE1L, MTHFD1L, DTYMK, SULT2A1, CHRNB2, NFKBIZ, STAT5A, NREP, SQLE, AVP, EFHD1, H4C3, SULF1, SLC22A9, DPYSL3, DAXX, PSIP1, AZGP1,
ARHGEF7, BLNK, TYROBP, PIR, ISG15, MAF, PDK4, RGS13, PAQR8, CTSK, FGF7, ADA, ACP5, VGF, DPYSL4, GAB1, SET, MIF, CREBBP, CD86, HDAC3, DDR1, EMP2, SKAP2, TNS3,
TCF7L2, PPP2R2C, RRM1, NFKB2, PRKDC, RND2, JUND, PPARD, SOX4, CES2, IFIT1, SLC1A3, LDB2, DGAT2, PPARA, EIF2A, SDS, EIF3A, NR2F6, GDF10, SERPINB9, RASGRP1, LGALS8, ANXA4, CEBPD,
MEP1B, APBA3, OSBPL10, ACSS2, PPIB, DSP, LRG1, MEF2A, E2F3, HSD11B1, S100A10, SMAD7, TIPARP, ATP2A2, HSPH1, EMP1, FADS1, PLCB1, MKNK2, ERBB4, CLDN5, FZD7, NFIC, MT1A, UCP1,
CHRNA4, RAF1, ADAMTS1, FPGS, PRKCE, HOXA10, GNB4, ECE2, DDX50, CEP68, ARHGAP45, ADRB2, PBX1, AHR, EIF4E, STOM, INHA, APAF1, HTR2A, MTOR, PIK3R3, HIGD1A, HMGCR, GCLM

Link: http://ctdbase.org/detail.go?type=disease&acc=MESH:D020246
